hhex
Homo sapiens, Harmonizome dataset GeneRIF Biological Term Annotations

hematopoietically expressed homeobox. This gene encodes a member of the homeobox family of transcription factors, many of which are involved in developmental processes. Expression in specific hematopoietic lineages suggests that this protein may play a role in hematopoietic differentiation. [provided by RefSeq, Jul 2008] (NCBI Entrez Gene Database, 3087)

Set type: biological term
Association: gene-biological term associations from literature-supported statements describing functions of genes
Measurement: association by literature curation

Genes (23):
CAMK1D, CDC123, CDKAL1, CDKN2A, CXCR4, EOMES, FAM241A, FOXA2, FTO, HHEX, HNF1A, IDE, IGF2BP2, KCNJ11, KCNQ1, LMO2, NEUROG3, PPARG, RPL21P7, SLC30A8, SOX13, TCF7L2, THADA
